Phenotype: thin left ventricle myocardium compact layer
Species: Mus musculus
Database: Mouse Genome Informatics, Mammalian Phenotype annotations of single-gene genotypes
Description: decreased myocardium compact layer thickness in the left heart ventricle
Identifier: MP:0031525
Synonyms: thin left ventricle myocardium compact zone; thin left ventricular myocardial compact layer; thin left ventricular myocardial compact zone; thin LV myocardium compact layer
Parent terms: is a abnormal heart left ventricle morphology; is a thin ventricle myocardium compact layer

Genes whose perturbation gives this phenotype (4):
- Fgfr2 (fibroblast growth factor receptor 2): Fgfr2<tm3Dsn>/Fgfr2<tm3Dsn> PMID:16687131
- Shroom3 (shroom family member 3): Shroom3<Gt(ROSA53)Sor>/Shroom3<Gt(ROSA53)Sor> PMID:32511952
- Sptbn1 (spectrin beta, non-erythrocytic 1): Sptbn1<tm1a(EUCOMM)Wtsi>/Sptbn1<tm1a(EUCOMM)Wtsi> PMID:24064296
- Zfpm2 (zinc finger protein, multitype 2): Zfpm2<tm1Jml>/Zfpm2<tm1Jml> PMID:10888889
